# gga-miR-107-3p

Organism: Gallus gallus
Source: miRDB v6.0
Method: targets predicted by MirTarget, scored from 50 to 100; a score above 80 is most likely real

Predicted targets, score 80 to 90 (151):
NOX3, SLC35A3, DLG5, KLHDC8A, IL18, RORA, SLC45A4, C5orf15, UGCG, EDIL3, ANKS1B, WDR33, ROCK2, VAV3, ENTREP1, MYO1E, CD44, PREX1, TTL, DHRS7B, CBP7H1, RAB40B, RREB1, ECD, NPAS2,
TGFBR3, GINS3, DOC2B, EIF4E3, FAM168B, MBNL1, PSD3, LCOR, HLCS, MTMR4, MTMR10, TIMM22, ZNF385B, BCL11A, TRIM23, GPRC6A, KSR1, NT5DC3, DLL1, ENDOD1, ZMAT4, COL22A1, ALS2L, STAG1, UBE4B,
CREB1, WASF3, UBP1, PNPLA2, SURF4, TSLIG3A, MB21D2, AREL1, GGA3, MYBL1, TOMM34, PRSS23, ST3GAL2, FAM126B, NAGPA, EEA1, CHCHD3, JADE2, LOC422426, NOL10, IRS4, AMPH, RPS6KA3, MYLK, FRA10AC1,
SCYL2, RESF1, SLC9A7, PNISR, CLPX, USP54, COBLL1, TMEM63A, ING3, SLC25A37, IGSF9B, ERICH5, CBP7E1, RASSF8, C1QTNF4, PIK3R1, SLC15A4, CNTN1, FAM60A, SPATA2, SPATA13, TJP1, ARPC5L, KIF26A, SLITRK1,
SHB, RNF5, TMEM62, WDR89, TMEM106B, AOX1, RUFY3, NUB1, GRPEL1, NOS2, KDM7A, CSNK1A1, KLF12, PPP2R5C, UBE2J2, SLC40A1, LYPD1, SEMA6A, WASHC4, RRN3, ZIC1, LRRTM1, RUFY2, CEP85L, CDK6,
DYNLT3, CDADC1, UBE2W, LATS2, RALYL, PDE3B, ASB10, SRGAP1, ARHGAP29, UBXN7, TSPAN6, CCNF, CH25H, IFFO2, PDHX, WAPL, CACUL1, PPM1H, GNB1L, FGF7, CNNM2, TTBK2, SALL1, SMARCA1, SCN2A,
ZNF292

Predicted targets, score 90 to 100 (109):
ZFPM2, AGO1, GPR63, ANK3, ZBTB44, TJP2, PPIP5K2, CACNA2D1, TBKBP1, GALNT6, SERPINF1, DNM3, DNM1, KLF9, ADAM23, FERMT2, CNTNAP1, PPP6R2, FSTL4, PCGF3, RRAS, CCNE1, CCR7, NCOR1, HACD2,
SNRK, LOC107049580, ZCCHC2, MCFD2, YPEL1, NF1, FAM219A, CPEB3, BCLAF3, SVEP1, ARMC1, GABPB1, ROR1, YWHAH, RAB9B, AGO4, PAK3, PHC3, CCSER2, CRHR2, FAM217B, JAKMIP2, COPS2, CLOCK, USP42,
CUL4A, NADK2, KCNA2, PHYHIPL, NPAS3, TFDP2, ANKRD13C, MBNL3, AGFG1, AADACL3C, ZNRF2, CAB39, OPRL1, MAPK8, FOXJ2, HERC2, NEDD9, CHD2, APBA1, IMPAD1, FEM1A, SYNE2, KLF4, LSS, SCAF11,
INSIG1, FBXW7, FAT4, MEGF11, PDS5A, RNF43, ATP13A3, DHRS13, SLC35B2, DCP1A, TMEM184B, ZNF652, KIF21A, PRKG1, L3MBTL3, SLC9A3, RNF38, KIAA0930, MED26, MCCC2, SIX5, SORBS2, DYRK2, PPP4R3B, GJC3,
IARS, TFAP2E, PPM1E, UBR3, NSMF, TUBE1, ZCCHC10, HOXA7, CHD1

Transcript models since retired from RefSeq, score 80 or more (160):
XM_015293481, XM_015278708, XM_015285574, XM_015282802, XM_015286389, XM_015282785, XM_015280480, XM_015292876, XM_015289011, XM_015286425, XM_015278979, XM_415936, XM_015285579, XM_015281499, XM_015294047, XM_015275135, XM_004947404, XM_015290941, XM_015288439, XM_004943327, XM_015283456, XM_015285573, XM_015293994, XM_015282378, XM_015275797,
XM_015285591, XM_015287887, XM_015281295, XM_015292235, XM_015301620, XM_015290462, XM_015289631, XM_015279485, XM_015282803, XM_015289465, XM_015284689, XM_015282790, XM_015275798, XM_015285576, XM_015288456, XM_004937284, XM_015285588, XM_015278509, XM_015285598, XM_015291944, XM_015286157, XM_004937283, XM_015289467, XM_015287972, XM_015278253,
XM_003643835, XM_015282804, XM_015289428, XM_015285570, XM_015287963, XM_015289372, XM_015289468, XM_417506, XM_015281322, XM_015285581, XM_015292238, XM_015293990, XM_004935981, XM_015282737, XM_420892, XM_015296519, XM_015285580, XM_015285595, XM_015287971, XM_015278248, XM_015285577, XM_015278246, XM_015285572, XM_015286428, XM_015278245,
XM_015289633, XM_015275840, XM_015274672, XM_015281287, XM_015283457, XM_015290942, XM_015278249, XM_015284687, XM_015275474, XM_015282141, XM_015283382, XM_015285273, XM_015282797, XM_015285597, XM_004934761, XM_015286431, XM_015278981, XM_015290631, XM_015286426, XM_015279402, XM_015283781, XM_015291594, XM_003641316, XM_421333, XM_015285589,
XM_003642212, XM_015275139, XM_015278254, XM_015292092, XM_015275834, XM_015286432, XM_015285584, XM_015278255, XM_001235392, XM_417574, XM_420182, XM_015285571, XM_015285578, XM_004935987, XM_015278388, XM_015275138, XM_015284688, XM_015289373, XM_015281291, XM_015275137, XM_015285583, XM_015289427, XM_015285582, XM_015292241, XM_004934760,
XM_015278976, XM_015286424, XM_015282905, XM_015278977, XM_015286430, XM_015285585, XM_015285396, XM_015289635, XM_015287498, XM_015284485, XM_015281985, XM_015275133, XM_015282800, XM_015278247, XM_015284690, XM_015275136, XM_015301814, XM_015285599, XM_015282801, XM_015292240, XM_004940617, XM_015283984, XM_015275800, XM_015286429, XM_015289634,
XM_015275134, XM_015285587, XM_015292237, XM_015285575, XM_015281719, XM_414804, XM_015288839, XM_015277711, XM_004935980, XM_015280325
